Gene list: respiratory system cancer
Species: Homo sapiens
Database: Harmonizome dataset DISEASES Experimental Gene-Disease Association Evidence Scores
Description: An organ system cancer located_in the respiratory system that is characterized by uncontrolled cellular proliferation in the respiratory tract. (Human Disease Ontology, DOID_0050615)
Set type: disease
Association: gene-disease associations by integrating evidence from experimental studies
Measurement: genetic association by data aggregation from genome-wide association and other genetic association studies

Genes (68):
- HLA-C (major histocompatibility complex, class I, C)
- TERT (telomerase reverse transcriptase)
- HLA-A (major histocompatibility complex, class I, A)
- HLA-DQA1 (major histocompatibility complex, class II, DQ alpha 1)
- VTI1A (vesicle transport through interaction with t-SNAREs 1A)
- MTMR3 (myotubularin related protein 3)
- MIPEP (mitochondrial intermediate peptidase)
- HLA-J (major histocompatibility complex, class I, J (pseudogene))
- CLPTM1L (CLPTM1 like)
- GOPC (golgi associated PDZ and coiled-coil motif containing)
- APOM (apolipoprotein M)
- TNFRSF19 (TNF receptor superfamily member 19)
- TP63 (tumor protein p63)
- HYKK (hydroxylysine kinase)
- MECOM (MDS1 and EVI1 complex locus)
- HLA-DRB1 (major histocompatibility complex, class II, DR beta 1)
- XXYLT1 (xyloside xylosyltransferase 1)
- TRIM27 (tripartite motif containing 27)
- IER3 (immediate early response 3)
- ITGA9 (integrin subunit alpha 9)
- EIF4E2 (eukaryotic translation initiation factor 4E family member 2)
- DYNC2H1 (dynein cytoplasmic 2 heavy chain 1)
- SAXO1 (stabilizer of axonemal microtubules 1)
- ETS2 (ETS proto-oncogene 2, transcription factor)
- ANKRD7 (ankyrin repeat domain 7)
- CMKLR1 (chemerin chemokine-like receptor 1)
- RAD52 (RAD52 DNA repair protein)
- BLACE (B cell acute lymphoblastic leukemia expressed)
- STAMBPL1 (STAM binding protein like 1)
- PIEZO2 (piezo type mechanosensitive ion channel component 2)
- TGM5 (transglutaminase 5)
- ACTA2 (actin alpha 2, smooth muscle)
- PTH2R (parathyroid hormone 2 receptor)
- CDH9 (cadherin 9)
- ALG10B (ALG10 alpha-1,2-glucosyltransferase B)
- WLS (Wnt ligand secretion mediator)
- MIER2 (MIER family member 2)
- FABP12 (fatty acid binding protein 12)
- CPS1 (carbamoyl-phosphate synthase 1)
- RBMS3 (RNA binding motif single stranded interacting protein 3)
- DSCAM (DS cell adhesion molecule)
- ADGRF3 (adhesion G protein-coupled receptor F3)
- SEC14L5 (SEC14 like lipid binding 5)
- ADCK1 (aarF domain containing kinase 1)
- GKN1 (gastrokine 1)
- ZNF28 (zinc finger protein 28)
- RIF1 (replication timing regulatory factor 1)
- ZNF320 (zinc finger protein 320)
- GPC5 (glypican 5)
- KCNIP4 (potassium voltage-gated channel interacting protein 4)
- ANKS1A (ankyrin repeat and sterile alpha motif domain containing 1A)
- PLCB1 (phospholipase C beta 1)
- THSD7B (thrombospondin type 1 domain containing 7B)
- CRP (C-reactive protein)
- NCOA2 (nuclear receptor coactivator 2)
- LAMA1 (laminin subunit alpha 1)
- DLST (dihydrolipoamide S-succinyltransferase)
- BPTF (bromodomain PHD finger transcription factor)
- CDH8 (cadherin 8)
- HHIP (hedgehog interacting protein)
- IL1RAP (interleukin 1 receptor accessory protein)
- LIPC (lipase C, hepatic type)
- HS3ST4 (heparan sulfate-glucosamine 3-sulfotransferase 4)
- C8orf34 (chromosome 8 open reading frame 34)
- SLC35D2 (solute carrier family 35 member D2)
- NALCN (sodium leak channel, non-selective)
- SCAND3 (SCAN domain containing 3)
- CHRNA3 (cholinergic receptor nicotinic alpha 3 subunit)
